Organism: Homo sapiens
Source: ChEA3 tissue library, innate immunity
Content: genes co-expressed with the factor in samples of this tissue

Co-expressed genes (300):
MED15, FIZ1, ZNF598, ARL8A, SBNO2, ZNF787, PIM3, BCL3, REXO1, HGS, CDK9, R3HDM4, MSC, ZBTB22, IL4R, TICAM1, RAB35, NFKB2, IKBKG, PHRF1, YRDC, MAFK, CEBPB, TJAP1, MLLT6,
SMG9, TNIP2, NINJ1, TMEM259, ANKLE2, TLNRD1, SCAF1, GMIP, CAPN15, TMEM214, PPP1R12C, ZFYVE28, E2F4, RELB, CANT1, CTDP1, RP11-274B21.3, EMD, NPLOC4, ZNF335, PPP1R18, ELL, SMAD7, HPS6, VAV1,
OTUD5, RELA, NFKBIB, ARHGDIA, FBXL12, SLCO4A1, SPHK1, FBXL6, SRC, ATF5, FKRP, DOT1L, SLC43A3, FLVCR2, EFHD2, SMIM3, VPS37C, RTEL1-TNFRSF6B, YBX3, MMP24OS, ADRM1, CC2D1B, BCL7B, DCAF15, PRCC,
ARHGEF2, LMF2, CHMP4B, HSF1, SLC9A8, MOB3C, ZBTB17, PRR14, SLC52A2, ZC3H12A, TOR4A, RING1, AGAP6, OGFR, TNIP1, SLC2A6, LACTB, ARAF, NAA60, DTX2, GSK3A, SRF, STX5, FMNL3, MAP3K11,
ADGRE2, KDM8, FBRS, AMPD3, CNOT11, CCDC71, NAPA, ZNF865, DESI1, ZBTB45, SLC39A13, PPP1R35, ARHGEF10L, TRIP10, PLAUR, MOGS, SPATA2, TEPSIN, AP5Z1, MMP19, MICALL1, TJP2, PLK3, RP11-486B10.4, DNAJB12,
CLK2, VAC14, SCARF1, RP1-228P16.1, PRKCD, FPGS, RP11-2C24.9, RNF31, ELL2, RUNX1, SMOX, GPR137B, ADORA2A, ATXN7L2, IRAK1, LAMB3, UBE2Z, METRNL, RP11-274B21.4, ZNF746, UBE2Q1, CHST7, CH507-9B2.9, NFKBIE, GNA15,
PITPNA, ZNF646, CHFR, PPARD, SPI1, RAB43, METTL1, TNFRSF1B, CDC37, WBP2, TPRA1, WI2-1896O14.1, ICAM1, GRAMD1A, RHBDF2, S100A11, TNFAIP2, PLAGL2, GGN, PLEKHM2, NECTIN2, ST3GAL4, ARL8B, BMP1, CRTC2,
ZNF707, NACC1, AKT1S1, TAF1C, MUS81, HLX, SCYL1, SDF4, GRINA, EML3, TOM1, RALY, SPINDOC, GMEB2, SLC10A3, SNX9, IER3, MED25, HDAC10, SLC41A2, EIF1B, IFNAR2, PPP2R2D, ARID5A, EPOP,
CCDC71L, SH2B2, E4F1, PTPN1, C2orf76, WIZ, KCMF1, PDSS1, FAM186B, WTAP, C8orf76, DNAJB5, TRAPPC14, MAMLD1, BCL2L2, CACTIN, SERPINB8, GPSM3, MGAT2, UBALD1, ANAPC2, SEMA6B, ANPEP, LITAF, RAB4B,
PIK3R5, SZRD1, TBC1D10B, N4BP1, DUS1L, TMEM185B, PPRC1, MAD2L1BP, TESK1, DDA1, ATG4D, SMS, TFE3, SLC43A2, TMEM115, SIRT6, TSC22D4, SH3BP2, ZNF319, RP11-626A5.2, ZGPAT, KCNN4, EHD1, MICALL2, NDST2,
GAK, IRF2BP1, BMP6, ABCD1, PCNX3, JARID2, DNAJB6, MYPOP, PSTPIP2, DTX2P1, UBALD2, MAPKAPK2, SLC4A2, ABCC1, CPTP, CCL4, TBKBP1, C1orf159, TMEM217, MAFG, ZSWIM8, MSANTD3, URM1, DRAM1, C11orf68,
MAP2K7, CASP4, VASP, SLC66A2, C6orf47, HS3ST3B1, RILP, ENGASE, FOSL1, PNRC1, RHOG, TNFRSF1A, TTC4, TRIM11, PPP3CC, TRAF1, ADAT3, TNIP3, CRLF1, GPR132, HDAC7, DHX34, KAT5, JUNB, C18ORF21

Transcription factor: ZNF513 (zinc finger protein 513)
